# N-glycan processing to lysosome

Organism: Danio rerio
Source: Gene Ontology annotations
Aspect: biological process
Evidence codes: IBA biological aspect of ancestor; IMP mutant phenotype; ISS sequence or structural similarity

The modification of high-mannose N-glycans by UDP-N-acetylglucosamine-lysosomal-enzyme N-acetylglucosaminephosphotransferase and the subsequent removal of the N-acetylglucosamine residues yielding mannose-6-P that occurs in the ER-Golgi apparatus to N-glycans destined for the lysosome.

Genes annotated directly (1):
- gnptab (N-acetylglucosamine-1-phosphate transferase subunits alpha and beta): involved in, IMP PMID:25505245; ISS; IBA

Identifier: GO:0016256
Parent terms: is a N-glycan processing; part of protein targeting to lysosome
